RNA polymerase I assembly
Dictyostelium discoideum, Gene Ontology annotations

The aggregation, arrangement and bonding together of a set of components to form the eukaryotic RNA polymerase I complex.

Identifier: GO:1990113
Synonyms: DNA-directed RNA polymerase I complex assembly; RNA Polymerase I complex assembly
Parent terms: is a protein-containing complex assembly
Aspect: biological process
Evidence codes: IBA biological aspect of ancestor

Genes annotated directly (1):
- pfdn5 (prefoldin alpha-like domain containing protein): involved in, IBA
